Organism: Arabidopsis thaliana
Source: Gene Ontology annotations
Aspect: biological process
Evidence codes: IMP mutant phenotype

Genes annotated directly (3):
- ACHT1 (atypical CYS HIS rich thioredoxin 1): acts upstream of or within, IMP PMID:22570442
- CSK (chloroplast sensor kinase): involved in, IMP PMID:22039472
- LEJ1 (Cystathionine beta-synthase (CBS) family protein): involved in, IMP PMID:38028645

GO term: detection of redox state
The series of events in which a chemical stimulus indicating redox state is received and converted into a molecular signal. Redox state refers to the balance of oxidized versus reduced forms of electron donors and acceptors in an organelle, cell or organ; plastoquinone, glutathione (GSH/GSSG), and nicotinamide nucleotides (NAD+/NADH and NADP+/NADPH) are among the most important.
Identifier: GO:0051776
Synonyms: redox sensing
Parent terms: is a detection of chemical stimulus; is a response to redox state
